GO term: axon initial segment
Species: Canis lupus familiaris
Database: Gene Ontology annotations
Description: Portion of the axon proximal to the neuronal cell body, at the level of the axon hillock. The action potentials that propagate along the axon are generated at the level of this initial segment.
Identifier: GO:0043194
Synonyms: initial segment
Parent terms: is a cellular anatomical structure; part of main axon
Aspect: cellular component
Evidence codes: IBA biological aspect of ancestor; IEA electronic annotation

Genes annotated directly (6):
- KCNA1 (potassium voltage-gated channel subfamily A member 1): is active in, IEA
- NAV1 (neuron navigator 1): is active in, IBA | located in, IEA
- KCNQ3 (potassium voltage-gated channel subfamily Q member 3): is active in, IBA | located in, IEA
- LRRC7 (leucine rich repeat containing 7): is active in, IBA | located in, IEA
- CNTN2 (contactin 2): is active in, IEA
- KCNA4 (potassium voltage-gated channel subfamily A member 4): is active in, IEA

Genes annotated directly: located in, IEA (4):
ANK3, MAP2, SCN1A, TRIM46
